microRNA set: anterograde synaptic vesicle transport (GO:0048490)
Species: Homo sapiens
Database: miEAA, GO Annotations indirect mature

microRNAs (347):
hsa-let-7b-5p, hsa-miR-1-3p, hsa-miR-100-5p, hsa-miR-101-3p, hsa-miR-105-5p, hsa-miR-106b-5p, hsa-miR-10a-5p, hsa-miR-10b-5p, hsa-miR-1179, hsa-miR-1180-5p, hsa-miR-1193, hsa-miR-1197, hsa-miR-1199-5p, hsa-miR-122-5p, hsa-miR-1225-3p, hsa-miR-1233-3p, hsa-miR-124-3p, hsa-miR-1247-3p, hsa-miR-1250-3p, hsa-miR-1268a, hsa-miR-1268b, hsa-miR-1277-5p, hsa-miR-128-3p, hsa-miR-1286, hsa-miR-1292-3p,
hsa-miR-1293, hsa-miR-1297, hsa-miR-1305, hsa-miR-130a-3p, hsa-miR-130b-3p, hsa-miR-140-3p, hsa-miR-143-5p, hsa-miR-147a, hsa-miR-148a-3p, hsa-miR-148b-3p, hsa-miR-152-3p, hsa-miR-153-5p, hsa-miR-15a-5p, hsa-miR-15b-5p, hsa-miR-16-2-3p, hsa-miR-16-5p, hsa-miR-17-5p, hsa-miR-181a-5p, hsa-miR-181b-5p, hsa-miR-181c-5p, hsa-miR-181d-5p, hsa-miR-1825, hsa-miR-1827, hsa-miR-185-5p, hsa-miR-186-5p,
hsa-miR-18a-3p, hsa-miR-18a-5p, hsa-miR-18b-5p, hsa-miR-190a-3p, hsa-miR-192-3p, hsa-miR-192-5p, hsa-miR-193b-3p, hsa-miR-194-3p, hsa-miR-195-3p, hsa-miR-195-5p, hsa-miR-1976, hsa-miR-199a-3p, hsa-miR-199b-3p, hsa-miR-19a-3p, hsa-miR-19a-5p, hsa-miR-19b-1-5p, hsa-miR-19b-2-5p, hsa-miR-19b-3p, hsa-miR-203b-3p, hsa-miR-204-3p, hsa-miR-204-5p, hsa-miR-2052, hsa-miR-20a-5p, hsa-miR-20b-5p, hsa-miR-21-5p,
hsa-miR-211-5p, hsa-miR-2116-3p, hsa-miR-2116-5p, hsa-miR-214-3p, hsa-miR-214-5p, hsa-miR-215-5p, hsa-miR-216a-3p, hsa-miR-218-5p, hsa-miR-219a-2-3p, hsa-miR-22-5p, hsa-miR-221-3p, hsa-miR-222-5p, hsa-miR-2392, hsa-miR-23b-3p, hsa-miR-2467-3p, hsa-miR-25-3p, hsa-miR-25-5p, hsa-miR-26a-5p, hsa-miR-26b-5p, hsa-miR-27a-3p, hsa-miR-27b-3p, hsa-miR-301a-3p, hsa-miR-301b-3p, hsa-miR-302b-5p, hsa-miR-302d-5p,
hsa-miR-30a-5p, hsa-miR-30b-5p, hsa-miR-30c-2-3p, hsa-miR-30c-5p, hsa-miR-31-3p, hsa-miR-3123, hsa-miR-3127-3p, hsa-miR-3129-5p, hsa-miR-3133, hsa-miR-3135b, hsa-miR-3138, hsa-miR-3153, hsa-miR-3162-5p, hsa-miR-3165, hsa-miR-3176, hsa-miR-3187-3p, hsa-miR-3190-5p, hsa-miR-32-5p, hsa-miR-323a-5p, hsa-miR-328-3p, hsa-miR-329-3p, hsa-miR-330-3p, hsa-miR-335-3p, hsa-miR-335-5p, hsa-miR-3612,
hsa-miR-3619-5p, hsa-miR-362-3p, hsa-miR-363-3p, hsa-miR-363-5p, hsa-miR-3652, hsa-miR-3662, hsa-miR-3664-5p, hsa-miR-3665, hsa-miR-3666, hsa-miR-367-3p, hsa-miR-3672, hsa-miR-3681-3p, hsa-miR-375-3p, hsa-miR-377-5p, hsa-miR-378a-3p, hsa-miR-3925-5p, hsa-miR-3926, hsa-miR-3929, hsa-miR-3935, hsa-miR-3940-3p, hsa-miR-3941, hsa-miR-3944-5p, hsa-miR-3945, hsa-miR-3976, hsa-miR-3977,
hsa-miR-421, hsa-miR-423-5p, hsa-miR-425-5p, hsa-miR-4252, hsa-miR-4253, hsa-miR-4257, hsa-miR-4262, hsa-miR-4273, hsa-miR-4279, hsa-miR-4287, hsa-miR-4291, hsa-miR-4293, hsa-miR-4295, hsa-miR-4302, hsa-miR-4303, hsa-miR-4307, hsa-miR-4311, hsa-miR-4327, hsa-miR-4422, hsa-miR-4423-5p, hsa-miR-4425, hsa-miR-4430, hsa-miR-4431, hsa-miR-4435, hsa-miR-4438,
hsa-miR-4445-5p, hsa-miR-4465, hsa-miR-4476, hsa-miR-4477b, hsa-miR-4478, hsa-miR-4483, hsa-miR-449b-3p, hsa-miR-4520-3p, hsa-miR-4522, hsa-miR-4524a-3p, hsa-miR-4537, hsa-miR-454-3p, hsa-miR-454-5p, hsa-miR-455-3p, hsa-miR-4646-5p, hsa-miR-4649-3p, hsa-miR-4668-5p, hsa-miR-4670-3p, hsa-miR-4676-5p, hsa-miR-4677-5p, hsa-miR-4680-5p, hsa-miR-4684-5p, hsa-miR-4685-3p, hsa-miR-4695-5p, hsa-miR-4701-5p,
hsa-miR-4716-5p, hsa-miR-4722-3p, hsa-miR-4722-5p, hsa-miR-4735-3p, hsa-miR-4736, hsa-miR-4747-5p, hsa-miR-4755-3p, hsa-miR-4768-3p, hsa-miR-4781-3p, hsa-miR-4786-5p, hsa-miR-4789-3p, hsa-miR-4789-5p, hsa-miR-4796-3p, hsa-miR-484, hsa-miR-485-5p, hsa-miR-500a-3p, hsa-miR-500a-5p, hsa-miR-500b-3p, hsa-miR-5011-5p, hsa-miR-506-3p, hsa-miR-508-5p, hsa-miR-5088-3p, hsa-miR-513a-5p, hsa-miR-5186, hsa-miR-5196-5p,
hsa-miR-519d-3p, hsa-miR-545-5p, hsa-miR-548aa, hsa-miR-548ac, hsa-miR-548ap-3p, hsa-miR-548az-5p, hsa-miR-548bb-3p, hsa-miR-548d-3p, hsa-miR-548h-3p, hsa-miR-548m, hsa-miR-548n, hsa-miR-548s, hsa-miR-548t-3p, hsa-miR-548t-5p, hsa-miR-548z, hsa-miR-552-3p, hsa-miR-5571-5p, hsa-miR-5580-3p, hsa-miR-561-3p, hsa-miR-562, hsa-miR-5683, hsa-miR-5693, hsa-miR-5697, hsa-miR-570-3p, hsa-miR-575,
hsa-miR-576-3p, hsa-miR-588, hsa-miR-595, hsa-miR-603, hsa-miR-605-3p, hsa-miR-6077, hsa-miR-6086, hsa-miR-615-3p, hsa-miR-627-3p, hsa-miR-635, hsa-miR-636, hsa-miR-638, hsa-miR-6499-3p, hsa-miR-650, hsa-miR-6501-5p, hsa-miR-6512-3p, hsa-miR-6514-3p, hsa-miR-6516-3p, hsa-miR-6516-5p, hsa-miR-664a-3p, hsa-miR-665, hsa-miR-6720-5p, hsa-miR-6727-3p, hsa-miR-6733-5p, hsa-miR-6739-3p,
hsa-miR-6739-5p, hsa-miR-6745, hsa-miR-6746-5p, hsa-miR-6747-3p, hsa-miR-6748-5p, hsa-miR-6751-3p, hsa-miR-6756-3p, hsa-miR-6756-5p, hsa-miR-6757-5p, hsa-miR-6766-5p, hsa-miR-6771-3p, hsa-miR-6771-5p, hsa-miR-6774-5p, hsa-miR-6778-3p, hsa-miR-6781-5p, hsa-miR-6790-3p, hsa-miR-6795-3p, hsa-miR-6798-5p, hsa-miR-6801-5p, hsa-miR-6807-5p, hsa-miR-6808-5p, hsa-miR-6811-3p, hsa-miR-6818-5p, hsa-miR-6821-3p, hsa-miR-6826-3p,
hsa-miR-6828-5p, hsa-miR-6832-3p, hsa-miR-6840-3p, hsa-miR-6843-3p, hsa-miR-6848-3p, hsa-miR-6849-3p, hsa-miR-6858-3p, hsa-miR-6862-5p, hsa-miR-6864-3p, hsa-miR-6876-5p, hsa-miR-6877-5p, hsa-miR-6883-3p, hsa-miR-6884-5p, hsa-miR-6887-3p, hsa-miR-6893-5p, hsa-miR-7-5p, hsa-miR-7114-3p, hsa-miR-7151-3p, hsa-miR-7156-5p, hsa-miR-7158-3p, hsa-miR-7160-5p, hsa-miR-7162-3p, hsa-miR-744-3p, hsa-miR-744-5p, hsa-miR-761,
hsa-miR-764, hsa-miR-766-3p, hsa-miR-767-5p, hsa-miR-769-5p, hsa-miR-7703, hsa-miR-7853-5p, hsa-miR-7856-5p, hsa-miR-8065, hsa-miR-8071, hsa-miR-8485, hsa-miR-873-5p, hsa-miR-876-3p, hsa-miR-877-5p, hsa-miR-9-5p, hsa-miR-922, hsa-miR-92a-3p, hsa-miR-92b-3p, hsa-miR-93-5p, hsa-miR-936, hsa-miR-940, hsa-miR-942-5p, hsa-miR-95-5p
